# oxidoreductase complex

Organism: Gallus gallus
Source: Gene Ontology annotations
Aspect: cellular component
Evidence codes: IEA electronic annotation

Any protein complex that possesses oxidoreductase activity.

Genes annotated directly (2):
- LDHA (lactate dehydrogenase A): part of, IEA
- LDHB (lactate dehydrogenase B): part of, IEA

Further genes annotated to more specific terms (110):
SDHA, NDUFB5, COX4I1, IDH3B, COX6C, P4HA3, UQCRFS1, DBT, NDUFA12, RRM1, NDUFS4, NDUFA10, DLD, HADHA, PDHX, NDUFB11, COX5B, A0A3Q3AUQ1, ND5, RRM2, A0A1L1RQ94, MT-ND4, GCSH, NDUFS2, CAT,
DUOX1, COX7A2L, COX5A, UQCRC2, NDUFAB1, NOX5, IDH3A, RAC1, MT-CO1, COX1, BCKDHB, NCF4, DLAT, MT-CO2, NDUFS8, COX6A1, MT-ND4L, SDHB, COX7A2, MT-ND1, NDUFB8, NDUFA4, NDUFS6, NOX1, NDUFS1,
CYBA, P4HA1, UQCR11, NDUFB9, PDHB, MT-CYB, NDUFA9, COX8A, UQCR10, OGDH, NDUFA11, NDUFS7, NDUFB10, A0A8V0YFA0, NDUFAF2, PDHA2, SDHC, MT-ND5, NOXA1, NDUFB2, MT-ND2, NDUFA5, NDUFA13, MT-ND3, P4HB,
NDUFB4, UQCRB, OGDHL, KAT2A, CYTB, ABHD11, ND2, UQCRC1, SDHD, NDUFS3, COX7C, NDUFA2, NDUFB3, DLST, NDUFB6, LOC121108888, MT-ND6, DHTKD1, NCF1C, NCF2, MRPS36, NDUFV2, NDUFA6, BCKDHA, NDUFV3,
UQCRQ, MT-CO3, NOX3, PDK1, AMT, P4HA2, NDUFA8, COX7B, NDUFV1, GMPR2

Identifier: GO:1990204
Synonyms: oxidation-reduction complex; redox complex
Parent terms: is a catalytic complex
Child terms with annotated genes: glycine cleavage complex (2); ribonucleoside-diphosphate reductase complex (2); procollagen-proline 4-dioxygenase complex (4); NADH dehydrogenase complex (39); fatty acid beta-oxidation multienzyme complex (1); NADPH oxidase complex (10); alpha-ketoacid dehydrogenase complex (16); isocitrate dehydrogenase complex (NAD+) (2); respiratory chain complex II (succinate dehydrogenase) (4); respiratory chain complex III (9); respiratory chain complex IV (19); catalase complex (1); GMP reductase complex (1)
